Disease: nuclear type mitochondrial complex I deficiency 8
Species: Rattus norvegicus
Database: Alliance of Genome Resources disease annotations
Description: A nuclear type mitochondrial complex I deficiency that has material basis in homozygous or compound heterozygous mutation in the NDUFS3 gene on chromosome 11p11.2.
Identifier: DOID:0112081
Synonyms: MC1DN8; NDUFS3-RELATED CONDITION
Parent terms: is a autosomal recessive disease; is a nuclear type mitochondrial complex I deficiency
Evidence codes: IEA electronic annotation

Associated genes (1):
- Ndufs3 (NADH:ubiquinone oxidoreductase core subunit S3): implicated via orthology, IEA based on NDUFS3 (Hsa)
